Organism: Homo sapiens
Source: DisGeNET, all sources
Class: Disease or Syndrome

Score 0.3 or more (29):
- CRX (cone-rod homeobox)
- PROM1 (prominin 1)
- ABCA4 (ATP binding cassette subfamily A member 4)
- GUCY2D (guanylate cyclase 2D, retinal)
- RPGR (retinitis pigmentosa GTPase regulator)
- GUCA1A (guanylate cyclase activator 1A)
- RPGRIP1 (RPGR interacting protein 1)
- CDHR1 (cadherin related family member 1)
- CFAP418 (cilia and flagella associated protein 418)
- PRPH2 (peripherin 2)
- RAB28 (RAB28, member RAS oncogene family)
- RIMS1 (regulating synaptic membrane exocytosis 1)
- ADAM9 (ADAM metallopeptidase domain 9)
- AIPL1 (AIP like 1 HSP90 co-chaperone)
- NMNAT1 (nicotinamide nucleotide adenylyltransferase 1)
- POC1B (POC1 centriolar protein B)
- CNGA3 (cyclic nucleotide gated channel subunit alpha 3)
- PITPNM3 (PITPNM family member 3)
- CFAP410 (cilia and flagella associated protein 410)
- CACNA1F (calcium voltage-gated channel subunit alpha1 F)
- UNC119 (unc-119 lipid binding chaperone)
- SEMA4A (semaphorin 4A)
- OPN1MW (opsin 1, medium wave sensitive)
- OPN1LW (opsin 1, long wave sensitive)
- ATF6 (activating transcription factor 6)
- TTLL5 (tubulin tyrosine ligase like 5)
- RAX2 (retina and anterior neural fold homeobox 2)
- CACNA2D4 (calcium voltage-gated channel auxiliary subunit alpha2delta 4)
- DRAM2 (DNA damage regulated autophagy modulator 2)

Score below 0.1, mostly text-mined (225):
HSD11B1, H6PD, AQP4, BDNF, ATXN7, ALMS1, CNNM4, CD6, CSF3, GFAP, IL6, NTF3, SOD1, TNF, TST, CERKL, CORD1, CSF2, CST3, CTNNB1, ERG, FGF2, GAP43, GDNF, GUCA2A,
IL1B, LAMC2, NGF, NOS3, POMC, PRPH, PTPRC, SMN1, SMN2, TLR4, TNFRSF1B, VCP, CEP250, CRB1, TARDBP, SAR1B, RDH12, C9orf72, EYS, MIR137, ACTB, ACTN3, AGTR1, AHSG, AIF1,
ALOX12, AMD1, AMD1P2, ARL3, ASNS, B2M, TSPO, GUCY2D, CCK, CD38, CD69, CHRM3, CLTA, CRP, CCN2, CTSL, CTSS, CUX1, CYBB, CYP19A1, DPYSL2, EDA, EGF, EIF4EBP1, ELN,
EPHB2, EPO, F2, FES, FGF1, FN1, FXN, MSTN, GNAT2, GNB1, GRIA1, GRIA2, GRM2, GUCA1B, HCLS1, HLA-DPB1, HLA-DRB1, HMGB1, HRH1, IFNB1, IGF1, IGSF1, IL2RB, IL7, ITGAD,
KNG1, STMN1, LGALS1, LRP6, MBP, MDK, MIF, CD200, MT1B, MTHFR, MTTP, NOS1, CNTN3, PIK3CA, PIK3CB, PIK3CD, PIK3CG, PLG, MAPK1, PROC, PTEN, PTPRF, RANGAP1, RHO, S100B,
SMS, SNRPB, SNRPN, SOAT1, SOX11, SP4, SPP1, STAT1, STAT3, ELOVL4, TAC1, TCF3, TFPI, TGFB1, TIMP3, TLR2, TULP1, TULP2, UCHL1, VEGFA, TRPV1, FZD4, KHSRP, KLF7, IQGAP1,
HDAC3, SNURF, MSC, ABCG2, ADAMTS4, ADAMTS3, GAL3ST1, SLC35A1, LYVE1, STMN2, PSIP1, NISCH, LPAR3, RNU1-1, SIGLEC7, CNTN6, GIT1, IFT81, LEF1, SLC25A37, GDE1, CORD8, TREM1, AHI1, CASZ1,
SPATA7, CCL28, KCNQ5, SAR1A, RGMA, NLN, LGR6, MICAL1, MAP9, CEP290, SNX27, LINGO1, MRGPRX3, MRGPRX4, CD200R1, GPR151, RSS, DUSP19, NRG4, VPS13B, OXER1, LCA5, KCNV2, ADAMTS18, GPRC6A,
MFSD8, NCR3, MRGPRX1, COPD, AMIGO3, HES5, PCARE, MIR15A, MIR17, MIR185, MIR20A, MIR21, MIR210, MIR219A1, MIR223, MIR30A, MIR31, VN1R17P, GPR166P, MIR372, MIR375, MIR409, MIR3074, CST12P, LINC02605

Disease: Cone-Rod Dystrophy 2
UMLS: C3489532
